Organism: Sus scrofa
Source: Gene Ontology annotations
Aspect: biological process
Evidence codes: IEA electronic annotation

Genes annotated directly (3):
- CBLN2 (cerebellin 2 precursor): involved in, IEA
- GRID1 (glutamate ionotropic receptor delta type subunit 1): involved in, IEA
- NRXN3 (neurexin 3): involved in, IEA

GO term: trans-synaptic signaling by trans-synaptic complex, modulating synaptic transmission
Cell-cell signaling between presynapse and postsynapse, mediated by transynaptic protein complexes, that modulates the synaptic transmission properties of the synapse.
Identifier: GO:0099557
Parent terms: is a trans-synaptic signaling by trans-synaptic complex; is a trans-synaptic signaling, modulating synaptic transmission
